WP383 Striated Muscle Contraction
Homo sapiens, miEAA, miRWalk Pathways mature

microRNAs (75):
- hsa-miR-215-5p
- hsa-miR-17-3p
- hsa-miR-296-3p
- hsa-miR-339-5p
- hsa-miR-99a-5p
- hsa-miR-92b-3p
- hsa-miR-185-5p
- hsa-miR-155-5p
- hsa-miR-10b-5p
- hsa-miR-7-5p
- hsa-miR-193b-3p
- hsa-miR-125a-5p
- hsa-miR-17-5p
- hsa-miR-10a-5p
- hsa-miR-335-5p
- hsa-miR-324-3p
- hsa-miR-221-3p
- hsa-miR-92a-3p
- hsa-miR-149-5p
- hsa-miR-615-3p
- hsa-let-7f-5p
- hsa-let-7c-5p
- hsa-miR-423-5p
- hsa-miR-744-5p
- hsa-miR-133a-3p
- hsa-miR-1301-3p
- hsa-miR-1180-3p
- hsa-miR-30a-5p
- hsa-miR-148b-3p
- hsa-miR-375-3p
- hsa-miR-23a-3p
- hsa-miR-331-3p
- hsa-miR-326
- hsa-miR-378a-5p
- hsa-miR-130b-5p
- hsa-miR-96-5p
- hsa-miR-324-5p
- hsa-miR-1307-3p
- hsa-miR-877-5p
- hsa-miR-182-5p
- hsa-miR-9-5p
- hsa-miR-21-5p
- hsa-miR-361-5p
- hsa-miR-26b-5p
- hsa-miR-106b-5p
- hsa-miR-145-5p
- hsa-miR-342-3p
- hsa-miR-192-5p
- hsa-miR-138-5p
- hsa-miR-30c-5p
- hsa-miR-769-5p
- hsa-miR-484
- hsa-miR-124-3p
- hsa-miR-1227-3p
- hsa-miR-769-3p
- hsa-miR-23b-3p
- hsa-miR-320a-3p
- hsa-miR-28-5p
- hsa-miR-16-5p
- hsa-miR-31-5p
- hsa-miR-128-3p
- hsa-miR-1226-3p
- hsa-miR-940
- hsa-miR-34a-5p
- hsa-miR-197-3p
- hsa-miR-652-3p
- hsa-miR-935
- hsa-miR-877-3p
- hsa-miR-99b-5p
- hsa-let-7b-5p
- hsa-miR-99b-3p
- hsa-miR-3605-3p
- hsa-miR-1-3p
- hsa-miR-222-3p
- hsa-miR-26a-5p
